receptor catabolic process
Mus musculus, Gene Ontology annotations

The chemical reactions and pathways resulting in the breakdown of a receptor molecule, a macromolecule that undergoes combination with a hormone, neurotransmitter, drug or intracellular messenger to initiate a change in cell function.

Identifier: GO:0032801
Synonyms: receptor breakdown; receptor catabolism; receptor degradation
Parent terms: is a macromolecule catabolic process; is a receptor metabolic process
Child terms with annotated genes: low-density lipoprotein particle receptor catabolic process (1); Wnt receptor catabolic process (2); G protein-coupled receptor catabolic process (2)
Aspect: biological process
Evidence codes: IBA biological aspect of ancestor; IDA direct assay; IEA electronic annotation; IMP mutant phenotype; ISO sequence orthology; ISS sequence or structural similarity

Genes annotated directly (10):
- Capn1 (calpain 1): acts upstream of or within, IDA PMID:17529984
- Cdk5 (cyclin dependent kinase 5): acts upstream of or within, IMP PMID:17529984
- Kif16b (kinesin family member 16B): involved in, ISS; ISO
- Lgmn (legumain): involved in, IMP PMID:21292981
- Mvb12a (multivesicular body subunit 12A): involved in, IBA
- Nedd4 (neural precursor cell expressed, developmentally down-regulated 4): involved in, IBA; IEA; ISO
- Nedd4l (neural precursor cell expressed, developmentally down-regulated gene 4-like): involved in, IBA
- Smurf1 (SMAD specific E3 ubiquitin protein ligase 1): involved in, ISO
- Snx25 (sorting nexin 25): involved in, IDA (has input Tgfbr1) PMID:21266196; ISO
- Tgfb1 (transforming growth factor, beta 1): involved in, ISS; IEA; ISO

Genes annotated directly: involved in, IEA; ISO (4):
Becn1 Pik3r4 Sh3glb1 Uvrag

Further genes annotated to more specific terms (5):
Becn2, Gprasp1, Pcsk9, Rnf43, Znrf3
